Relations of Homo sapiens PRP4K in curated interaction databases, through Pathway Commons

PRP4K interacts with ABT1 (BioGRID) [PMID 33961781]; ACIN1 (BioGRID) [PMID 35271311]; ADARB1 (BioGRID) [PMID 33961781]; AKAP13 (BioGRID) [PMID 32203420]; AKAP5 (IntAct/BioGRID) [PMID 26496610]; ALKBH5 (BioGRID) [PMID 35271311]; ALYREF (BioGRID) [PMID 35271311]; ARHGAP11A (IntAct/BioGRID) [PMID 32203420]; ARHGAP29 (IntAct/BioGRID) [PMID 32203420]; ARHGAP35 (BioGRID) [PMID 32203420]; ARHGEF10L (BioGRID) [PMID 32203420]; ARRB1 (IntAct) [PMID 17620599]; ARRB2 (IntAct/BioGRID) [PMID 17620599]; ATXN2L (BioGRID) [PMID 24981860]; BABAM2 (BioGRID) [PMID 35831314]; BAZ1A (BioGRID) [PMID 35831314]; BCAS2 (BioGRID) [PMID 35271311]; BCL2L2 (BioGRID) [PMID 35271311]; BCL2L2-PABPN1 (BioGRID) [PMID 35271311]; BCLAF1 (BioGRID) [PMID 35271311]; BRD2 (BioGRID) [PMID 30554943, 31753913]; BRD3 (BioGRID) [PMID 31753913]; BRD4 (BioGRID) [PMID 32416067]; BRD7 (BioGRID) [PMID 30940648]; CAPRIN1 (BioGRID) [PMID 35831314].
PRP4K interacts with CBX3 (BioGRID) [PMID 34079125]; CBX4 (BioGRID) [PMID 24981860]; CCDC137 (BioGRID) [PMID 33961781]; CCNT1 (IntAct/BioGRID) [PMID 24981860]; CCNT2 (BioGRID) [PMID 24981860]; CCP110 (IntAct) [PMID 35709258]; CD2BP2 (BioGRID) [PMID 28561026]; CDC5L (IntAct/BioGRID) [PMID 20467437, 29395067, 35271311]; CDK9 (BioGRID) [PMID 24981860]; CEP170 (IntAct) [PMID 35709258]; CFH (BioGRID) [PMID 34943047]; CHCHD1 (BioGRID) [PMID 32877691]; CHD4 (BioGRID) [PMID 28977666]; CHTOP (BioGRID) [PMID 35271311]; CIT (BioGRID) [PMID 31586073]; CLK1 (BioGRID) [PMID 11418604]; CLK2 (IntAct/BioGRID) [PMID 28514442, 33961781]; CLK3 (BioGRID) [PMID 33961781]; CPSF1 (BioGRID) [PMID 24981860]; CPSF6 (BioGRID) [PMID 24981860, 35271311]; CPSF7 (BioGRID) [PMID 24981860]; CRNKL1 (BioGRID) [PMID 35271311]; CSNK1D (BioGRID) [PMID 24981860]; CSNK2A1 (BioGRID) [PMID 33961781]; CTNNBL1 (BioGRID) [PMID 35271311].
PRP4K interacts with CTTN (BioGRID) [PMID 24981860]; DDB1 (IntAct) [PMID 31585087]; DDRGK1 (BioGRID) [PMID 32807901]; DDX21 (BioGRID) [PMID 35271311]; DDX23 (IntAct/BioGRID) [PMID 23602568, 34079125, 35271311]; DDX39B (BioGRID) [PMID 35271311]; DDX41 (IntAct) [PMID 25920683]; DDX42 (BioGRID) [PMID 24981860]; DDX6 (BioGRID) [PMID 24981860]; DEK (BioGRID) [PMID 35831314]; DEPDC1B (BioGRID) [PMID 32203420]; DEUP1 (BioGRID) [PMID 24613305]; DHX40 (BioGRID) [PMID 34079125]; DHX8 (BioGRID) [PMID 34079125]; DNAJC9 (BioGRID) [PMID 33957083]; DOT1L (BioGRID) [PMID 35850772]; E2F4 (BioGRID) [PMID 35253629]; EFTUD2 (IntAct/BioGRID) [PMID 22939629, 23602568, 35271311]; EIF2AK2 (IntAct/BioGRID) [PMID 32707033]; EIF4A3 (IntAct/BioGRID) [PMID 23084401, 35271311]; EIF5A (BioGRID) [PMID 24981860]; EP300 (BioGRID) [PMID 33742100]; EPB41L3 (IntAct/BioGRID) [PMID 24366813]; ERH (BioGRID) [PMID 35271311]; ESR1 (IntAct/BioGRID) [PMID 21182205].
PRP4K interacts with ESR2 (BioGRID) [PMID 29509190]; FAM76A (BioGRID) [PMID 24981860]; FAM76B (BioGRID) [PMID 24981860]; FAN1 (IntAct/BioGRID) [PMID 26496610]; FGFBP1 (BioGRID) [PMID 33961781]; FIP1L1 (BioGRID) [PMID 24981860]; FZR1 (BioGRID) [PMID 33306668]; GCG (IntAct) [PMID 31585087]; GNG3 (IntAct) [PMID 31585087]; GRB2 (IntAct) [PMID 31585087]; GRM4 (IntAct) [PMID 31585087]; GRSF1 (BioGRID) [PMID 29395067, 32877691]; GYPB (IntAct) [PMID 31585087]; H1-2 (BioGRID) [PMID 33961781]; H1-4 (BioGRID) [PMID 33961781]; H1-5 (IntAct/BioGRID) [PMID 30021884]; H1-6 (IntAct/BioGRID) [PMID 28514442, 33961781]; H2AC11 (BioGRID) [PMID 33961781]; H2AC13 (BioGRID) [PMID 33961781]; H2AC15 (BioGRID) [PMID 33961781]; H2AC16 (BioGRID) [PMID 33961781]; H2AC17 (BioGRID) [PMID 33961781]; H2AC4 (BioGRID) [PMID 27248496]; H2AC8 (BioGRID) [PMID 27248496]; H2BC3 (BioGRID) [PMID 27248496].
PRP4K interacts with H4C1 (BioGRID) [PMID 27248496, 30804502]; H4C11 (BioGRID) [PMID 27248496, 30804502]; H4C12 (BioGRID) [PMID 27248496, 30804502]; H4C13 (BioGRID) [PMID 27248496, 30804502]; H4C14 (BioGRID) [PMID 27248496, 30804502]; H4C15 (BioGRID) [PMID 27248496, 30804502]; H4C16 (BioGRID) [PMID 27248496, 30804502]; H4C2 (BioGRID) [PMID 27248496, 30804502]; H4C3 (BioGRID) [PMID 27248496, 30804502]; H4C4 (BioGRID) [PMID 27248496, 30804502]; H4C5 (BioGRID) [PMID 27248496, 30804502]; H4C6 (BioGRID) [PMID 27248496, 30804502]; H4C8 (BioGRID) [PMID 27248496, 30804502]; H4C9 (BioGRID) [PMID 27248496, 30804502]; HABP4 (BioGRID) [PMID 28695742]; HDLBP (BioGRID) [PMID 36244648]; HMGN4 (BioGRID) [PMID 33961781]; HNRNPA0 (BioGRID) [PMID 35271311]; HNRNPA3 (BioGRID) [PMID 35271311]; HNRNPC (BioGRID) [PMID 35271311]; HSP90AA1 (IntAct/BioGRID) [PMID 26496610]; HSPB3 (IntAct/BioGRID/HPRD) [PMID 16169070]; HTRA4 (IntAct/BioGRID) [PMID 31470122]; IK (BioGRID) [PMID 35271311]; ILF3 (BioGRID) [PMID 33961781, 35271311].
PRP4K interacts with ISY1 (BioGRID) [PMID 35271311]; KCNJ15 (IntAct) [PMID 31585087]; KIF14 (BioGRID) [PMID 31586073]; KIF1C (IntAct/BioGRID) [PMID 26496610]; KIF23 (BioGRID) [PMID 31586073]; KLF13 (IntAct/HPRD) [PMID 17513757]; KMT5C (IntAct/BioGRID) [PMID 24981860]; LCK (BioGRID) [PMID 34079125]; LIFR (IntAct) [PMID 31585087]; LIN28A (BioGRID) [PMID 33961781]; LRPAP1 (BioGRID) [PMID 24981860]; LSM4 (BioGRID) [PMID 29395067, 35271311]; LSM5 (BioGRID) [PMID 35271311]; LSM6 (BioGRID) [PMID 35271311]; LSM7 (BioGRID) [PMID 35271311]; LUC7L (BioGRID) [PMID 26186194]; LUC7L2 (BioGRID) [PMID 26186194]; MACROH2A2 (IntAct/BioGRID) [PMID 28514442, 33961781]; MAGEB2 (BioGRID) [PMID 33961781]; MAGOH (IntAct/BioGRID) [PMID 23084401]; MAGOHB (BioGRID) [PMID 35271311]; MAPK12 (IntAct/BioGRID) [PMID 23602568]; MAPKAPK2 (BioGRID) [PMID 33961781]; MARK2 (IntAct) [PMID 31585087]; MED19 (IntAct) [PMID 15175163].
PRP4K interacts with MEN1 (BioGRID) [PMID 35850772]; MEPCE (BioGRID) [PMID 24981860]; METTL17 (BioGRID) [PMID 24981860]; MFAP1 (BioGRID) [PMID 24981860, 35271311]; MOK (IntAct/BioGRID) [PMID 30021884]; MRRF (BioGRID) [PMID 32877691]; MSH6 (BioGRID) [PMID 35831314]; MTDH (IntAct/BioGRID) [PMID 34591612]; MYCN (BioGRID) [PMID 35013218]; NAA40 (BioGRID) [PMID 33916271]; NCBP1 (BioGRID) [PMID 35271311]; NCBP2 (IntAct/BioGRID) [PMID 26496610, 29395067]; NEK4 (IntAct/BioGRID) [PMID 25798074]; NIFK (BioGRID) [PMID 26186194]; NINL (BioGRID) [PMID 26485645]; NKAPD1 (IntAct/BioGRID) [PMID 28514442, 33961781]; NONO (BioGRID) [PMID 24981860]; NPM1 (BioGRID) [PMID 33961781]; NR2C2 (BioGRID) [PMID 30463901]; NR3C1 (BioGRID) [PMID 31182584]; NRF1 (BioGRID) [PMID 35831314]; NSRP1 (BioGRID) [PMID 24981860]; NTRK1 (BioGRID) [PMID 25921289]; NUAK1 (IntAct/BioGRID) [PMID 32707033]; NUCKS1 (BioGRID) [PMID 35831314].
PRP4K interacts with NUDT21 (IntAct/BioGRID) [PMID 23602568, 24981860]; NUFIP2 (BioGRID) [PMID 24981860]; NUP43 (BioGRID) [PMID 37689310]; NUPR1 (BioGRID) [PMID 32780723]; OBSL1 (BioGRID) [PMID 24711643]; ODF2 (IntAct) [PMID 35709258]; P4HB (IntAct/BioGRID) [PMID 30021884]; PARD3B (IntAct/BioGRID) [PMID 30021884]; PARP1 (BioGRID) [PMID 35271311]; PINK1 (BioGRID) [PMID 31300519]; PLEKHA4 (BioGRID) [PMID 31091453]; PLRG1 (BioGRID) [PMID 35271311]; PNN (IntAct/BioGRID/HPRD) [PMID 12077342, 23602568, 28514442, 33961781, 35271311]; POC5 (IntAct) [PMID 35709258]; POLDIP3 (BioGRID) [PMID 35271311]; POLR3F (IntAct/BioGRID/HPRD) [PMID 16169070]; PPIH (BioGRID) [PMID 35271311]; PPIL4 (BioGRID) [PMID 24981860]; PPP1CC (BioGRID) [PMID 30344098]; PPP1R10 (BioGRID) [PMID 24981860]; PPP1R8 (BioGRID) [PMID 35271311]; PPP4C (BioGRID) [PMID 35831314]; PPP4R2 (BioGRID) [PMID 35831314]; PRC1 (BioGRID) [PMID 31586073]; PRKCD (IntAct/BioGRID) [PMID 26496610].
PRP4K interacts with PRKN (BioGRID) [PMID 35256949, 35509820]; PRKRA (BioGRID) [PMID 33961781]; PRPF19 (BioGRID) [PMID 35271311]; PRPF3 (BioGRID) [PMID 35271311]; PRPF31 (IntAct/BioGRID) [PMID 23602568, 35271311]; PRPF38A (BioGRID) [PMID 24981860]; PRPF4 (IntAct/BioGRID) [PMID 19615732, 23602568, 35271311]; PRPF40A (BioGRID) [PMID 24981860]; PRPF6 (IntAct/BioGRID) [PMID 23602568, 35271311]; PRPF8 (IntAct/BioGRID) [PMID 22939629, 23602568, 28515276, 35271311]; PRPS2 (BioGRID) [PMID 35271311]; PRRC2A (BioGRID) [PMID 29395067]; PSPC1 (BioGRID) [PMID 24981860]; PURG (BioGRID) [PMID 33961781]; RAB3GAP1 (BioGRID) [PMID 35831314]; RAB3GAP2 (BioGRID) [PMID 35831314]; RAD18 (BioGRID) [PMID 31076518]; RAF1 (BioGRID) [PMID 36244648]; RARA (BioGRID) [PMID 33961781]; RBBP5 (BioGRID) [PMID 35831314]; RBM22 (BioGRID) [PMID 35271311]; RBM23 (IntAct) [PMID 15452250]; RBM25 (BioGRID) [PMID 24981860, 35271311]; RBM34 (IntAct/BioGRID) [PMID 28514442, 33961781]; RBM39 (BioGRID) [PMID 35271311].
PRP4K interacts with RBM42 (BioGRID) [PMID 35271311]; RBM4B (BioGRID) [PMID 33961781]; RBM8A (BioGRID) [PMID 35271311]; RC3H1 (BioGRID) [PMID 30209976]; RC3H2 (BioGRID) [PMID 30209976]; RHOBTB1 (BioGRID) [PMID 31871319]; RHOBTB2 (BioGRID) [PMID 31871319]; RICTOR (BioGRID) [PMID 35973513]; RNF113A (BioGRID) [PMID 35819319]; RNF4 (BioGRID) [PMID 29180619]; RNPS1 (IntAct/BioGRID) [PMID 17353931, 33961781, 35271311]; RPL11 (BioGRID) [PMID 33961781]; RPL13 (BioGRID) [PMID 33961781]; RPL13A (BioGRID) [PMID 33961781]; RPL14 (BioGRID) [PMID 26186194]; RPL17 (BioGRID) [PMID 33961781]; RPL18A (BioGRID) [PMID 33961781]; RPL19 (BioGRID) [PMID 33961781]; RPL28 (BioGRID) [PMID 33961781]; RPL3 (BioGRID) [PMID 33961781]; RPL36 (BioGRID) [PMID 33961781]; RPL4 (BioGRID) [PMID 33961781]; RPL5 (BioGRID) [PMID 22939629]; RPL8 (BioGRID) [PMID 33961781]; RPLP0 (BioGRID) [PMID 33961781].
PRP4K interacts with RPS11 (BioGRID) [PMID 22939629]; RPS14 (IntAct/BioGRID) [PMID 28514442, 33961781]; RPS19 (BioGRID) [PMID 24981860]; RPS2 (BioGRID) [PMID 33961781]; RRP1B (IntAct/BioGRID) [PMID 19710015]; RRP8 (BioGRID) [PMID 33961781]; SAP18 (BioGRID) [PMID 33961781, 35271311]; SART1 (IntAct/BioGRID) [PMID 23602568, 24981860, 35271311]; SEM1 (BioGRID) [PMID 24515614]; SERBP1 (BioGRID) [PMID 28695742]; SF3A1 (BioGRID) [PMID 35271311]; SF3B1 (BioGRID) [PMID 35271311]; SF3B2 (BioGRID) [PMID 35271311]; SF3B3 (BioGRID) [PMID 35271311]; SIRT7 (BioGRID) [PMID 22586326]; SMARCA4 (BioGRID) [PMID 35831314]; SMARCC2 (BioGRID) [PMID 35831314]; SMG7 (BioGRID) [PMID 29395067]; SMNDC1 (BioGRID) [PMID 35271311]; SNIP1 (BioGRID) [PMID 30404004]; SNRNP200 (IntAct/BioGRID) [PMID 23602568, 35271311]; SNRNP40 (IntAct/BioGRID) [PMID 23602568, 35271311, 37689310]; SNRNP70 (BioGRID) [PMID 29802200]; SNRPA (BioGRID) [PMID 35271311]; SNRPA1 (BioGRID) [PMID 35271311].
PRP4K interacts with SNRPB (IntAct/BioGRID) [PMID 23602568, 35271311]; SNRPC (BioGRID) [PMID 35271311]; SNRPD1 (BioGRID) [PMID 23602568, 35271311]; SNRPD2 (BioGRID) [PMID 35271311]; SNRPE (BioGRID) [PMID 35271311]; SNRPF (IntAct/BioGRID) [PMID 23602568, 35271311]; SNW1 (BioGRID) [PMID 35271311]; SP100 (IntAct/BioGRID) [PMID 24981860]; SRP14 (BioGRID) [PMID 33961781]; SRPK1 (IntAct/BioGRID) [PMID 32707033]; SRPK2 (IntAct/BioGRID) [PMID 23602568, 26167880, 32707033, 33961781]; SRPK3 (IntAct/BioGRID) [PMID 23602568, 32707033, 33961781]; SRRM2 (IntAct/BioGRID) [PMID 23602568]; SRRT (BioGRID) [PMID 35271311]; SRSF1 (BioGRID/HPRD) [PMID 11418604, 33961781]; SRSF11 (BioGRID) [PMID 33961781]; SRSF3 (BioGRID) [PMID 33961781]; SRSF4 (BioGRID) [PMID 33961781]; SRSF5 (BioGRID) [PMID 33961781]; SRSF6 (BioGRID) [PMID 33961781]; SRSF7 (BioGRID) [PMID 33961781]; SSRP1 (BioGRID) [PMID 35271311]; STAU1 (BioGRID) [PMID 29395067, 30948266]; SUB1 (BioGRID) [PMID 35271311]; SUPT16H (BioGRID) [PMID 22939629].
PRP4K interacts with TAF15 (BioGRID) [PMID 29884807]; TAF2 (BioGRID) [PMID 24981860]; TBK1 (BioGRID) [PMID 37506885]; TCERG1 (BioGRID) [PMID 35271311]; TFIP11 (BioGRID) [PMID 35271311]; THOC1 (BioGRID) [PMID 35271311]; THOC7 (BioGRID) [PMID 35271311]; THRAP3 (BioGRID) [PMID 35271311]; TIPARP (BioGRID) [PMID 35439318]; TNFAIP3 (BioGRID) [PMID 31471107]; TOP1 (BioGRID) [PMID 24981860, 35271311]; TOX4 (BioGRID) [PMID 24981860]; TRA2B (BioGRID) [PMID 35271311]; TRIM67 (BioGRID) [PMID 36215168]; TRIP10 (BioGRID) [PMID 35831314]; TSR1 (BioGRID) [PMID 35831314]; TXNL4A (BioGRID) [PMID 35271311]; UBR5 (BioGRID) [PMID 31365120]; UPF2 (BioGRID) [PMID 35831314]; USP39 (IntAct/BioGRID) [PMID 19615732, 23602568, 35271311]; VIRMA (BioGRID) [PMID 29507755]; WDR82 (BioGRID) [PMID 24981860]; XPO1 (BioGRID) [PMID 26673895]; YTHDC1 (BioGRID) [PMID 35271311]; YWHAG (IntAct/BioGRID/HPRD) [PMID 15324660, 17353931, 28514442, 33961781].
PRP4K interacts with YY1 (BioGRID) [PMID 24981860]; ZC3H10 (BioGRID) [PMID 33961781]; ZC3H11A (BioGRID) [PMID 35271311]; ZC3H18 (IntAct/BioGRID) [PMID 28514442, 29298432, 33961781, 35271311]; ZCCHC10 (BioGRID) [PMID 33961781]; ZNF2 (IntAct/BioGRID) [PMID 28514442, 33961781]; ZNF330 (BioGRID) [PMID 34079125]; ZNF346 (BioGRID) [PMID 33961781]; ZNF467 (BioGRID) [PMID 33961781]; ZRANB1 (BioGRID) [PMID 35944360]; ZRANB2 (BioGRID) [PMID 26186194, 33961781].
PRP4K is in a complex with ACIN1 (CORUM) [PMID 12226669]; ALYREF (CORUM) [PMID 11991638, 12226669]; AQR (CORUM) [PMID 11991638, 12226669]; BCAS2 (CORUM) [PMID 12226669]; BUD13 (CORUM) [PMID 12226669]; BUD31 (CORUM) [PMID 12226669]; CACTIN (CORUM) [PMID 11991638, 12226669]; CD2BP2 (CORUM) [PMID 12226669]; CDC40 (CORUM) [PMID 11991638, 12226669]; CDC5L (CORUM) [PMID 11991638, 12226669]; CDK12 (CORUM) [PMID 12226669]; CFAP20 (CORUM) [PMID 12226669]; CIRBP (CORUM) [PMID 12226669]; CPSF6 (CORUM) [PMID 12226669]; CRNKL1 (CORUM) [PMID 11991638, 12226669]; CTNNBL1 (CORUM) [PMID 12226669]; CWC15 (CORUM) [PMID 11991638, 12226669]; CWC22 (CORUM) [PMID 11991638, 12226669]; CWC27 (CORUM) [PMID 11991638]; DDX17 (CORUM) [PMID 12226669]; DDX23 (CORUM) [PMID 11991638, 12226669]; DDX39B (CORUM) [PMID 12226669]; DDX3X (CORUM) [PMID 12226669]; DDX41 (CORUM) [PMID 11991638, 12226669]; DDX46 (CORUM) [PMID 12226669].
PRP4K is in a complex with DDX5 (CORUM) [PMID 11991638, 12226669]; DHX15 (CORUM) [PMID 12226669]; DHX16 (CORUM) [PMID 12226669]; DHX35 (CORUM) [PMID 11991638]; DHX38 (CORUM) [PMID 11991638, 12226669]; DHX8 (CORUM) [PMID 11991638, 12226669]; DHX9 (CORUM) [PMID 12226669]; DNAJC8 (CORUM) [PMID 12226669]; EFTUD2 (CORUM) [PMID 11991638, 12226669]; EIF4A3 (CORUM) [PMID 11991638, 12226669]; ESS2 (CORUM) [PMID 11991638, 12226669]; FRG1 (CORUM) [PMID 11991638]; GPATCH1 (CORUM) [PMID 11991638]; HNRNPA1 (CORUM) [PMID 11991638]; HNRNPA2B1 (CORUM) [PMID 11991638]; HNRNPA3 (CORUM) [PMID 11991638]; HNRNPC (CORUM) [PMID 11991638]; HNRNPF (CORUM) [PMID 11991638]; HNRNPH1 (CORUM) [PMID 11991638]; HNRNPK (CORUM) [PMID 11991638]; HNRNPM (CORUM) [PMID 11991638]; HNRNPR (CORUM) [PMID 11991638]; HNRNPU (CORUM) [PMID 11991638]; HTATSF1 (CORUM) [PMID 12226669]; IGF2BP3 (CORUM) [PMID 12226669].
PRP4K is in a complex with IK (CORUM) [PMID 12226669]; ISY1 (CORUM) [PMID 11991638, 12226669]; LSM2 (CORUM) [PMID 11991638, 12226669]; LSM3 (CORUM) [PMID 11991638, 12226669]; LSM4 (CORUM) [PMID 12226669]; LSM6 (CORUM) [PMID 12226669]; LSM7 (CORUM) [PMID 12226669]; LUC7L3 (CORUM) [PMID 12226669]; MAGOH (CORUM) [PMID 11991638, 12226669]; MFAP1 (CORUM) [PMID 12226669]; MOV10 (CORUM) [PMID 12226669]; MTREX (CORUM) [PMID 11991638, 12226669]; NCBP1 (CORUM) [PMID 12226669]; NCBP2 (CORUM) [PMID 12226669]; NUDT21 (CORUM) [PMID 12226669]; PABPC1 (CORUM) [PMID 11991638, 12226669]; PAXBP1 (CORUM) [PMID 12226669]; PLRG1 (CORUM) [PMID 11991638, 12226669]; PNN (CORUM) [PMID 11991638]; PPIE (CORUM) [PMID 11991638, 12226669]; PPIH (CORUM) [PMID 12226669]; PPIL1 (CORUM) [PMID 11991638, 12226669]; PPIL2 (CORUM) [PMID 12226669]; PPIL3 (CORUM) [PMID 11991638, 12226669]; PPM1G (CORUM) [PMID 12226669].
PRP4K is in a complex with PPWD1 (CORUM) [PMID 11991638, 12226669]; PRPF18 (CORUM) [PMID 12226669]; PRPF19 (CORUM) [PMID 11991638, 12226669]; PRPF3 (CORUM) [PMID 12226669]; PRPF31 (CORUM) [PMID 12226669]; PRPF4 (CORUM) [PMID 12226669]; PRPF40A (CORUM) [PMID 12226669]; PRPF6 (CORUM) [PMID 11991638, 12226669]; PRPF8 (CORUM) [PMID 11991638, 12226669]; PUF60 (CORUM) [PMID 12226669]; RALY (CORUM) [PMID 11991638]; RBM15 (CORUM) [PMID 12226669]; RBM17 (CORUM) [PMID 12226669]; RBM22 (CORUM) [PMID 11991638, 12226669]; RBM25 (CORUM) [PMID 12226669]; RBM39 (CORUM) [PMID 12226669]; RBM8A (CORUM) [PMID 11991638, 12226669]; RBMX (CORUM) [PMID 11991638]; RNPS1 (CORUM) [PMID 12226669]; SART1 (CORUM) [PMID 11991638, 12226669]; SF1 (CORUM) [PMID 12226669]; SF3A1 (CORUM) [PMID 11991638, 12226669]; SF3A2 (CORUM) [PMID 11991638, 12226669]; SF3A3 (CORUM) [PMID 11991638, 12226669]; SF3B1 (CORUM) [PMID 11991638, 12226669].
PRP4K is in a complex with SF3B2 (CORUM) [PMID 11991638, 12226669]; SF3B3 (CORUM) [PMID 11991638, 12226669]; SF3B4 (CORUM) [PMID 12226669]; SF3B6 (CORUM) [PMID 12226669]; SLU7 (CORUM) [PMID 11991638, 12226669]; SMNDC1 (CORUM) [PMID 12226669]; SMU1 (CORUM) [PMID 12226669]; SNRNP200 (CORUM) [PMID 11991638, 12226669]; SNRNP27 (CORUM) [PMID 12226669]; SNRNP40 (CORUM) [PMID 11991638, 12226669]; SNRNP70 (CORUM) [PMID 12226669]; SNRPA (CORUM) [PMID 12226669]; SNRPA1 (CORUM) [PMID 11991638, 12226669]; SNRPB (CORUM) [PMID 11991638, 12226669]; SNRPB2 (CORUM) [PMID 11991638, 12226669]; SNRPC (CORUM) [PMID 12226669]; SNRPD1 (CORUM) [PMID 11991638, 12226669]; SNRPD2 (CORUM) [PMID 11991638, 12226669]; SNRPD3 (CORUM) [PMID 11991638, 12226669]; SNRPE (CORUM) [PMID 11991638, 12226669]; SNRPF (CORUM) [PMID 11991638, 12226669]; SNRPG (CORUM) [PMID 11991638, 12226669]; SNU13 (CORUM) [PMID 12226669]; SNW1 (CORUM) [PMID 11991638, 12226669]; SPEN (CORUM) [PMID 12226669].
PRP4K is in a complex with SRRM1 (CORUM) [PMID 11991638, 12226669]; SRRM2 (CORUM) [PMID 11991638, 12226669]; SRRT (CORUM) [PMID 12226669]; SRSF1 (CORUM) [PMID 11991638, 12226669]; SRSF11 (CORUM) [PMID 12226669]; SRSF2 (CORUM) [PMID 12226669]; SRSF3 (CORUM) [PMID 12226669]; SRSF4 (CORUM) [PMID 12226669]; SRSF5 (CORUM) [PMID 12226669]; SRSF6 (CORUM) [PMID 12226669]; SRSF7 (CORUM) [PMID 12226669]; SRSF9 (CORUM) [PMID 12226669]; SYF2 (CORUM) [PMID 11991638, 12226669]; SYNCRIP (CORUM) [PMID 11991638]; TCERG1 (CORUM) [PMID 12226669]; TFIP11 (CORUM) [PMID 11991638, 12226669]; THOC1 (CORUM) [PMID 12226669]; THOC2 (CORUM) [PMID 12226669]; THOC3 (CORUM) [PMID 12226669]; THOC5 (CORUM) [PMID 12226669]; THOC6 (CORUM) [PMID 12226669]; THOC7 (CORUM) [PMID 12226669]; TRA2B (CORUM) [PMID 12226669]; TRIR (CORUM) [PMID 12226669]; TXNL4A (CORUM) [PMID 12226669].
PRP4K is in a complex with U2AF1 (CORUM) [PMID 11991638, 12226669]; U2AF2 (CORUM) [PMID 12226669]; U2SURP (CORUM) [PMID 12226669]; USP39 (CORUM) [PMID 12226669]; VIRMA (CORUM) [PMID 12226669]; WBP11 (CORUM) [PMID 12226669]; WDR83 (CORUM) [PMID 11991638]; WTAP (CORUM) [PMID 12226669]; XAB2 (CORUM) [PMID 11991638, 12226669]; ZCCHC8 (CORUM) [PMID 11991638]; ZNF207 (CORUM) [PMID 12226669].